Disease: nevoid basal cell carcinoma syndrome 2
Species: Xenopus tropicalis
Database: Alliance of Genome Resources disease annotations
Description: A nevoid basal cell carcinoma syndrome that has material basis in heterozygous mutation in the SUFU gene on chromosome 10q24.
Identifier: DOID:0070366
Synonyms: basal cell nevus syndrome 2; BCNS2; NBCCS2
Parent terms: is a nevoid basal cell carcinoma syndrome
Evidence codes: IEA electronic annotation

Associated genes (1):
- sufu (SUFU negative regulator of hedgehog signaling): implicated via orthology, IEA based on SUFU (Hsa)
